Cell type: Oligo_40, allen brain
Species: Homo sapiens
Database: Human Reference Atlas ASCT+B tables
Located in: brain
Organ: allen brain
References: Siletti, Kimberly et al. 2022. "Transcriptomic diversity of cell types across the adult human brain." bioRxiv. https://doi.org/10.1101/2022.10.12.511898; https://doi.org/10.1101/2022.10.12.511898

Gene markers (3):
ERBB4 OPALIN PLP1
